Disease: New Variant Creutzfeldt-Jakob Disease
Species: Homo sapiens
Database: DisGeNET, all sources
UMLS: C0376329
Class: Disease or Syndrome

Score 0.3 or more (13):
PRNP ALDH1A1 HLA-DQB1 KLRC2 TUBB2A H4C4 ATF6 SRD5A3 CPED1 MSL3B KRT73 SNORA16B SNORD3A

Score below 0.1, mostly text-mined (10):
C4BPA PRDX2 ABCB6 CARD14 COX8A CTSD TBP STMN2 AHSP SPRN
